Organism: Homo sapiens
Source: ChEA3 tissue library, endocrine glands
Content: genes co-expressed with the factor in samples of this tissue

Co-expressed genes (300):
RPL23AP91, CTC-278L1.1, HSPE1P9, NDUFB10P1, RP11-764I5.1, COX4I1P1, RPL7P52, RPL35AP21, RP11-1029M24.1, RP11-416L21.1, RPS2P44, ZG16, DPPA5, RP11-120B7.1, MTCYBP19, RP11-112N23.1, SLC52A3, CMC1, CTD-2063L20.1, UBBP2, H3P44, EEF1A1P33, RPL7P58, CTD-2666L21.3, MTCO1P24,
GAPDHP66, TARM1, AC004692.5, RPL5P27, RPS2P48, RP11-84H6.1, RP11-646I19.1, RP11-201K10.3, RPS26P35, SLC35G5, SNRNP25, RP11-355O1.7, CELA3B, RPL23AP3, MTCYBP16, RPL7P15, VWC2, RP11-302I18.1, SAMD7, RP11-157F20.1, GLYATL2, RPL21P71, RP11-715J22.1, RP11-2J18.1, AZU1,
AC079922.2, FTLP10, CTB-147C22.3, OVOS2P, NAP1L1P3, TERB2, CYP2D7, RPL7P13, ATP6V1C2, RPL24P7, RP9, RP11-849F2.10, TRIAP1, RPL23AP18, AC006445.7, EFHB, COL20A1, AC104306.1, POLR2F, RP11-481K9.4, RPS13P2, GRIK1, CD300LD, RP11-159F24.2, RPL23AP96,
MTND4LP5, DBIL5P2, SLC9A7P1, SLC39A5, AC098828.3, POU5F1B, RPS26P34, RP11-289K10.1, SNRPCP20, RPL9P2, RP11-157L10.1, RPS27P27, PPIAP3, NAT2, HSPA8P9, MT1HL1, ATP5MGL, CH17-12M21.1, RP11-365F18.1, ZNF771, RPS27L, SLC7A9, RP11-23F23.3, ACRV1, RP11-468E2.2,
SNRPFP1, AC006445.6, C1QBPP1, DUX4L29, RP5-1065J22.2, FAM197Y6, RP3-378P9.2, OR5B1P, RP11-24C14.1, RPS20P32, RP11-402G3.4, MRPL42P4, RPS16P8, SCGB2A1, PRDM13, LSM3P4, CYCSP11, RPL23P4, TUBAP4, PSMD12P1, TUBB8P5, RPL7AP23, THUMPD3P1, RP11-156F23.2, RP11-259P6.3,
TRIM51HP, RP11-107C16.2, OR5AK1P, HMGB1P44, EDDM3B, PCMTD1P1, RAC1P3, ATP5MGP5, RP11-51L5.3, RP11-61G24.1, PTP4A1P4, PGBD4P8, GAGE2A, NDUFB9P2, AC105399.2, HSPE1P1, RPL17P1, MT2P1, CTD-2347I17.1, DYNLL1P6, MRPS21P1, RPF2P1, RP11-256G5.1, HMGN1P11, FBLL1,
POLE4, GAGE12F, GAGE12G, RP11-126O22.10, SINHCAFP2, GAGE1, GAGE13, RP11-534L6.3, OR13G1, TRAF6P1, SUB1P3, RP3-509I19.1, RP11-112N19.1, RP11-269C4.1, HNRNPA1P32, HIGD1C, AC254788.1, RPS15AP9, GOLGA6L11P, CPA2, BARHL1, RP4-580O19.2, RP5-988G15.1, RPL38P4, RP11-33E24.3,
RP11-397G5.2, RPL23AP8, AC006483.5, RPL23AP6, KB-1562D12.3, RP11-244N20.7, RP11-185N2.1, CTD-2060C23.1, RPL31P63, MT1B, GAGE2E, RP11-323I15.3, RP11-237P21.1, AC068657.2, RP11-216N21.2, RP1-303A1.1, RP11-30K9.7, CCT6P4, HNRNPA1P11, RP11-53I6.1, ARPC3P2, RP11-45P22.2, RP11-438N5.2, HNRNPA1P72, AP000354.2,
MTCO1P1, WBP11P1, TGIF1P1, OR7A5, CTD-2312P21.1, BTF3P10, RP11-562I5.2, CTC-260E6.9, RP11-448G4.2, RPL11P5, RP11-241F15.7, CTD-2014N11.1, RP11-485M7.1, RP11-283C24.2, RP11-618N24.1, RP4-738P11.3, LHX5, RPL9P32, RP11-487I5.4, CTD-2265D6.2, RP11-579O24.1, RPL22P19, PGAM3P, LGALS7, HNRNPA1P37,
RPS15AP24, KCTD9P1, RP4-595K12.1, SPRR2A, SOAT2, PHB1P21, KRTAP3-1, HNRNPCL1, YWHAEP1, RP11-539G18.1, HHLA2, CTC-273B12.7, GAS2L1P2, ABT1P1, RP11-77O7.1, MARCHF11, RP11-719K4.3, UNGP1, RP11-507K13.6, SETP7, RP11-365O16.5, STON1-GTF2A1L, RBM17P4, RP11-692N5.2, RP11-177A2.5,
RP11-599J14.2, CCDC54, RBMS1P1, RPL31P33, SPRR2D, LRRC55, TOMM34, MT1H, EIF3KP1, RP11-448N11.2, RP11-452K20.1, RP5-867C24.1, RPS26P4, RP11-476M19.1, AC072061.2, FAM220BP, RPL23AP80, AC096775.2, DYNC1I2P1, CTAGE10P, AOX2P, AC092642.1, CELA3A, RPSAP43, MEIOC,
HNRNPA1P36, SLC25A3P1, RP11-671E7.1, RP13-824C8.2, RP11-768G7.1, RP11-77K12.7, AC067945.3, HMGN1P10, EEF1GP5, HNRNPA1P20, FAM220CP, LDLRAD1, RP11-463H24.1, RP11-317B17.3, RP3-415N12.1, SDHB, RMND1, RPS15AP38, MAP3K7CL, AC007365.4, TLR7, RP11-19G24.1, RP4-728D4.3, ZNF511-PRAP1, EMBP1

Transcription factor: WT1 (WT1 transcription factor)
